# normal CMG complex progression from replication origin

Organism: Schizosaccharomyces pombe
Source: PomBase single-locus phenotype annotations

A cellular process phenotype observed in the vegetative growth phase of the life cycle in which movement of the CMG complex away from replication origins during DNA replication is normal.

Genes whose perturbation gives this phenotype (1):
- cdc20 (DNA polymerase epsilon catalytic subunit Cdc20): cdc20-deltaN (partial_amino_acid_deletion, Not assayed or wild type, Chromatin immunoprecipitation experiment) PMID:22718908

Identifier: FYPO:0006733
Synonyms: normal CMG complex translocation from replication origin; normal replicative helicase progression from replication origin
Parent terms: is a normal cellular process during vegetative growth
